# protein localization to microtubule

Organism: Xenopus laevis
Source: Gene Ontology annotations
Aspect: biological process
Evidence codes: IEA electronic annotation

A process in which a protein is transported to, or maintained at, a microtubule.

Genes annotated directly (1):
- mid1.L (midline 1 L homeolog): acts upstream of or within, IEA

Identifier: GO:0035372
Synonyms: protein localisation to microtubule
Parent terms: is a protein localization to microtubule cytoskeleton
